# Vertical Talus

Organism: Homo sapiens
Source: Harmonizome dataset DisGeNET Gene-Disease Associations
Set type: disease
Association: gene-disease associations curated from genetic association studies
Measurement: genetic association by data aggregation from genome-wide association and other genetic association studies

Genes (68):
HOXC12, BICD2, ERCC2, KIF14, IL1B, FIG4, POR, GDF5, MUSK, ARID1B, LMNA, ERCC1, CCDC8, FLNA, SLC2A10, EMG1, PRH1, CYP2C9, WRN, NALCN, ZNF516, TNNI2, CHRNG, MYH3, HOXC11,
PRH2, CRMP1, FBN2, MMP9, CUL7, PSAT1, PLAA, NUP88, MYBPC1, TSHZ1, F5, VAC14, RBM10, PUF60, SAMD9, EVC, GPX3, ERCC6, MTHFR, SERPINE1, CRP, JAK2, ERCC5, MAGEL2, PHGDH,
OBSL1, ENO2, TNNT3, ASPG, TPM2, TBX4, CPB2, PEX1, SMIM21, ZMPSTE24, HSD17B6, LGI4, F2, GLE1, ABO, ZNF407, HOXD10, FGFR2

Link: https://www.disgenet.org/browser/0/1/0/C0240912
